Kinase: AXL (AXL receptor tyrosine kinase)
Species: Homo sapiens
Database: KEA3, STRING.bind library
Content: physical partners from STRING

Interacting proteins (29):
A1BG-AS1, BIRC6, CASK, DLG5, FGFR3, FLT3, GAS6, GRB2, GRID2IP, HSP90AA1, IGDCC3, KDR, LNX1, LYN, MAGI3, MYH10, NCK2, PATJ, PDZD2, PIK3CA, PIK3CB, PIK3R1, PIK3R2, PIK3R3, RANBP9,
SGK3, SH2D2A, SOCS1, TULP1
